Organism: Homo sapiens
Source: Probes & Drugs

Targets (6):
- RORC (RAR related orphan receptor C): biochemical pActivity 4.65
- FBXO3 (F-box protein 3): biochemical pActivity 4.8
- ADORA3 (adenosine A3 receptor): cellular pActivity 7.33
- ADORA2A (adenosine A2a receptor): cellular pActivity 4.8
- ALDH1A1 (aldehyde dehydrogenase 1 family member A1): biochemical pActivity 4.4
- ADORA1 (adenosine A1 receptor): cellular pActivity 4.58

Compound: PD070573
